Fatigable weakness of neck muscles
Homo sapiens, Human Phenotype Ontology gene annotations

A type of weakness of a skeletal muscle in the neck that occurs after a muscle group is used and lessens if the muscle group has some rest. That is, there is diminution of strength with repetitive muscle actions.

Identifier: HP:0030199
Parent terms: is a Fatigable weakness of skeletal muscles

Genes with this phenotype in their diseases (1):
- ACADM (acyl-CoA dehydrogenase medium chain): Medium chain acyl-CoA dehydrogenase deficiency (ORPHA:42, frequent)
